protein sulfation
Mus musculus, Gene Ontology annotations

The addition of a sulfate group as an ester to a protein amino acid.

Identifier: GO:0006477
Synonyms: protein amino acid sulfation; protein amino acid sulphation
Parent terms: is a protein modification process; is a sulfation
Child terms with annotated genes: peptidyl-tyrosine sulfation (4)
Aspect: biological process
Evidence codes: IDA direct assay; IMP mutant phenotype; ISO sequence orthology; TAS traceable author statement

Genes annotated directly (4):
- Chst4 (carbohydrate sulfotransferase 4): acts upstream of or within, IMP (occurs in lymph node) PMID:14597732
- Hs3st3b1 (heparan sulfate (glucosamine) 3-O-sulfotransferase 3B1): acts upstream of or within, IDA PMID:10520990
- Hs3st5 (heparan sulfate (glucosamine) 3-O-sulfotransferase 5): involved in, ISO
- Ndst1 (N-deacetylase/N-sulfotransferase (heparan glucosaminyl) 1): acts upstream of or within, TAS PMID:10664446; IMP PMID:10852901

Further genes annotated to more specific terms (4):
- Slc35b2 (solute carrier family 35, member B2)
- Slc35b3 (solute carrier family 35, member B3)
- Tpst1 (protein-tyrosine sulfotransferase 1)
- Tpst2 (protein-tyrosine sulfotransferase 2)
